Organism: Rattus norvegicus
Source: Gene Ontology annotations
Aspect: biological process
Evidence codes: ISO sequence orthology

Genes annotated directly (1):
- Atp7b (ATPase copper transporting beta): involved in, ISO

GO term: cellular detoxification of copper ion
Any process that reduces or removes the toxicity of copper ions in a cell. These include transport of copper cations away from sensitive areas and to compartments or complexes whose purpose is sequestration.
Identifier: GO:1990880
Parent terms: is a detoxification of copper ion; is a cellular detoxification of metal ion; part of cellular response to copper ion
